Organism: Homo sapiens
Source: ChEA3 tissue library, ovary
Content: genes co-expressed with the factor in samples of this tissue

Co-expressed genes (300):
KRT32, GATA3, IRX2-DT, SMARCD2, FOXI1, CRH, RPSAP15, TPSP2, EEF1A2, ATP5F1AP2, RHOD, PSMD6, AC000089.3, RPSAP53, DUSP13B, MSRB2, G6PD, RPSAP17, NMB, CTD-2086L14.1, CTC-550B14.1, DBNDD1, CYP4F22, RP11-77O7.1, RPSAP29,
ZNRF1, IRX2, RPSAP66, RP11-283C24.2, RTN4RL1, IRX4, CLPSL2, NME1-NME2, KRT18P25, MANEAL, CTD-2576F9.1, EMD, RHOV, NME2, VGF, RPS8P10, RP11-646D13.1, PPIAP14, RP11-36C20.1, RP11-983G14.3, PRDX1P1, RPS24P8, PPDPF, RPSAP19, PFDN4,
RPL7AP58, PTPMT1, RPL7AP66, NHERF1, NHP2P2, SPATA2L, BOLA1, SPMAP2, P2RX2, RP11-745A24.2, RPL24P2, RP11-514P8.7, RPS15AP1, BORCS6, PRR7, RNFT1P3, CIB3, SULT2B1, RPS2P55, RPL23AP48, RPL36AP45, LMTK3, PHLDA2, TRIM37, RPSAP8,
LIN7A, ZG16B, RPL10P15, KRT18P28, RPSAP10, CYCSP39, RPL4P2, S100A14, HEATR6, PPM1D, IRX5, NSUN5, RP11-64K12.1, HSPB1P2, AC073900.4, MAOB, RPL36AP39, AC073072.7, CHLSN, BATF, MRPL41, PKP3, RPL12P10, KRT18P10, PHB1P20,
KRT10, SPTSSA, RP11-107F6.4, RPSAP55, IGHE, MRPL35P2, UBE2HP1, NAP1L1P3, TATDN2, TNFRSF18, FAM131C, WNT7B, ATP6AP1, TACO1, RP11-324J13.1, AC004129.9, KLF17P2, TMED9, HSPB1P1, RPSAP39, POP7, RPL12P19, RPS17P13, AC104843.3, RPSAP5,
NHP2, RP11-477G18.2, FAM89B, MCCC2, SLC25A5P6, RPL7AP4, NCOA3, EIF4A1P4, ETFA, UBE2S, KRT18, AP1S1, CHPF, PAGR1, THOC7, NELFCD, RP11-889L3.4, CTD-2510F5.6, SLX9, HPDL, SPTSSB, AC018755.16, KRT18P35, PPIAP31, NICOL1,
EEF1GP1, CTD-2192J16.15, RPL12P8, RPSAP76, ATP5F1E, MYPOP, AC144530.1, HMBS, KRT18P68, RPS2, ATP5MC1, ST6GALNAC4, RPSAP43, PTPN1, OSR2, AC007365.4, AC019050.1, RPL7AP25, RPSAP32, TRBV20OR9-2, RPL23AP37, RPSAP46, INAFM1, GRB2, ZNF581,
RPSAP45, NME1, PIM3, LRRC10B, HOMER3, RPS21, HSPBP1, RP11-184C23.1, FARSA, RP11-621K7.1, BCL2L12, RPL23AP96, TMEM238, DCTPP1, TBCA, RPSAP14, ELF5, GNB2, RPL17P43, RPS2P2, EMC6, RPL4P1, EEF1B2P4, PWWP2B, RP11-162A23.5,
SFN, DUSP4, RPS17P2, RPS2P48, RP11-74C1.2, LAD1, PPIAP23, PIAS3, OVCA2, BCAS2, KB-1683C8.1, H2AJ, SLC2A4RG, EMC8, RP11-435F13.2, RPL13P12, NDUFAF8, RPL12P41, RPL10AP2, RPSAP3, RPL23AP38, RP5-1106E3.1, RPS2P7, RPSAP4, SLC25A39,
COX8A, RP11-630I5.1, RP11-1085N6.1, RPL12P2, N4BP3, RPL7AP6, SULF2, CDK7P1, RPSAP73, ASCL2, COX5A, SDSL, C19orf73, RPL10AP6, RPL7AP11, UGT1A8, RPSAP42, SYT12, RBFA, RPSAP49, RPSAP7, RP11-314A20.1, RPL13P, RP11-5P18.10, NOC2LP1,
UBALD2, RPL35P1, LLGL2, KRT18P39, KRT18P50, CHCHD2, GAL, RPS15AP40, ACOT4, ANXA9, PLPPR2, RPL13AP25, PTGES2, REEP4, RPL9P31, CTD-2186M15.1, RP11-133K1.1, ADCY5, TMEM52, C2CD4D, RP11-134F2.7, SUPT4H1, RP11-448N11.2, PPP1R14B, MRPL4,
LAGE3, ASF1B, SPATC1L, GJC3, AKT1S1, NPM3, RPL10P3, RPS29, ATP6V0C, RPL12P13, KRT18P13, CCDC47, RPL7AP71, RP11-356M20.2, RPL13, SYT3, RNF208, TUBD1, RPL37P6, FTSJ3, KCNN4, RAB1B, CHTF8, IMP3, METRN

Transcription factor: SP6 (Sp6 transcription factor)
